# L-citrulline biosynthetic process

Organism: Sus scrofa
Source: Gene Ontology annotations
Aspect: biological process
Evidence codes: IBA biological aspect of ancestor; IEA electronic annotation

The chemical reactions and pathways resulting in the formation of L-citrulline, N5-carbamoyl-L-ornithine, an alpha amino acid not found in proteins.

Genes annotated directly (2):
- OTC (ornithine transcarbamylase): involved in, IBA; IEA
- ALDH18A1 (aldehyde dehydrogenase 18 family member A1): involved in, IEA

Identifier: GO:0019240
Synonyms: citrulline anabolism; citrulline biosynthesis; citrulline formation; citrulline synthesis
Parent terms: is a amino acid biosynthetic process; is a non-proteinogenic amino acid biosynthetic process
